Structure: R3BR
Species: Caenorhabditis elegans
Database: WormBase anatomy annotations
Description: Post-embryonic cell of pedigree V6R.papppapa, male sensory rays, neuron, darkly staining tip, open to outside.
Identifier: WBbt:0004033
Synonyms: V6R.papppapa
Parent terms: is a post-embryonic cell; is a R3B; part of ray 3 right

Genes expressed here (35):
- arl-13 (ADP-ribosylation factor-like protein 13B): WBPaper00024444
- arl-6 (ADP-ribosylation factor-like protein 6): WBPaper00024444
- atp-2 (ATP synthase subunit beta, mitochondrial): WBPaper00024944
- bas-1 (Aromatic-L-amino-acid decarboxylase): uncertain, WBPaper00024422
- bbs-5 (BBSome complex member bbs-5): WBPaper00013451
- che-13 (Intraflagellar transport protein che-13): WBPaper00005786
- che-2 (WD_REPEATS_REGION domain-containing protein): WBPaper00003761
- chn-1 (E3 ubiquitin-protein ligase CHIP): uncertain, WBPaper00006537
- cwp-5 (Coexpressed With Polycystins): WBPaper00036024
- eat-20 (Abnormal pharyngeal pumping eat-20): WBPaper00003907
- eff-1 (Protein kinase domain-containing protein): uncertain, WBPaper00005122
- egl-2 (Potassium voltage-gated channel protein eag): uncertain, WBPaper00003771
- gly-2 (Alpha-1,6-mannosylglycoprotein 6-beta-N-acetylglucosaminyltransferase): WBPaper00005377
- hsp-43 (SHSP domain-containing protein): uncertain, WBPaper00004387
- ins-2 (putative insulin-like peptide beta-type 2): WBPaper00004623
- klp-6 (Kinesin-like protein): WBPaper00025021
- ldb-1 (LIM domain-binding protein 1;LIM interaction domain-containing protein): WBPaper00004360
- lov-1 (Location of vulva defective 1): WBPaper00003680; WBPaper00024944
- mab-20 (Semaphorin-2A): WBPaper00003939
- mab-21 (Protein male abnormal 21): WBPaper00004801
- mab-3 (Protein male abnormal 3): WBPaper00004324
- mec-6 (Mechanosensory abnormality protein 6): WBPaper00005591
- nhr-22 (Nuclear hormone receptor family member nhr-22): uncertain, WBPaper00006194
- nphp-1 (Nephrocystin-1-like protein): WBPaper00025076
- nphp-4 (uncharacterized protein): WBPaper00025076
- osm-5 (Intraflagellar transport protein 88 homolog): WBPaper00004603
- osm-9 (Ion transport domain-containing protein): WBPaper00031243
- pdfr-1 (Calcitonin receptor-like protein 1): uncertain, WBPaper00031656
- pkd-2 (Polycystin-2): WBPaper00003680; WBPaper00004854; WBPaper00024944; 3 more
- rcan-1 (Calcipressin-like protein): uncertain, WBPaper00005829
- sop-3 (Mediator complex subunit 1;Mediator of RNA polymerase II transcription subunit 1.1): WBPaper00004616
- stam-1 (Signal transducing adapter molecule 1): WBPaper00030801
- unc-103 (Cyclic nucleotide-binding domain-containing protein;Potassium voltage-gated channel unc-103): uncertain, WBPaper00027020
- unc-130 (Forkhead box protein unc-130): WBPaper00004380
- unc-18 (Acetylcholine regulator unc-18): uncertain, WBPaper00028400

Genes expressed here: WBPaper00024175 (4):
- bbs-1 (BBSome complex member BBS1)
- bbs-2 (BBSome complex member bbs-2)
- bbs-8 (Tetratricopeptide repeat protein 8)
- osm-12 (BBSome complex member bbs-7)

Genes expressed here: uncertain, WBPaper00013489 (13):
- hlh-10 (Helix-loop-helix protein 10)
- egl-46 (Transcription factor egl-46)
- aptf-4 (Transcription factor aptf-4)
- cwp-2 (uncharacterized protein)
- twk-9 (Potassium channel domain-containing protein;TWiK family of potassium channels protein 9)
- ces-2 (Transcription factor ces-2)
- cwp-1 (uncharacterized protein)
- AH6.3 (uncharacterized protein)
- cwp-4 (Coexpressed With Polycystins)
- srw-140 (G-protein coupled receptors family 1 profile domain-containing protein)
- cwp-3 (Coexpressed With Polycystins)
- ceh-48 (One cut domain family member)
- tbb-4 (Tubulin beta-4 chain)
